Organism: Bos taurus
Source: Gene Ontology annotations
Aspect: biological process
Further genes annotated only to more specific terms: 3917
Evidence codes: IEA electronic annotation; ISS sequence or structural similarity

Genes annotated directly (1):
- GJA1 (gap junction protein alpha 1): involved in, IEA; ISS

Genes annotated directly: involved in, IEA (54):
GJA10, EFNA4, GJB2, DLL4, GJC3, PDGFB, FRAS1, SLC8A1, GJA5, GRM7, CNR2, JAG1, EFNA5, GJE1, DLL1, SLC8A3, FSHB, FREM2, CPE, GJB4, MLNR, NOS1, GRM8, CNR1, GJD2,
GJC1, ACVR2B, ACVR2A, GRM6, SLC8A2, FREM1, A0AAA9TBX1, ADGRV1, GJA3, GRM4, GJB3, TSPAN32, GJA4, GJB5, ITGB4, GJA9, ATP1A2, JAG2, NTRK3, PRL, GJC2, GHSR, RAB11FIP2, GPER1, GJA8,
GJB1, CACNA1D, GJB6, FAM174C

GO term: cell communication
Any process that mediates interactions between a cell and its surroundings. Encompasses interactions such as signaling or attachment between one cell and another cell, between a cell and an extracellular matrix, or between a cell and any other aspect of its environment.
Identifier: GO:0007154
Parent terms: is a cellular process
Child terms with annotated genes: signal transduction (3802); cell-cell signaling (297); axon target recognition (2); cell communication by electrical coupling (6); transmission of nerve impulse (19); extracellular matrix-cell signaling (3); cell communication involved in cardiac conduction (19)
